Organism: Homo sapiens
Source: CellMarker 2.0
Tissue: Stomach
Condition: normal

Marker genes (2):
- STMN1 (stathmin 1): experiment (PMID 33691112)
- MKI67 (marker of proliferation Ki-67): experiment (PMID 33691112)

Cell type: Isthmus cell, Stomach
Papers: Human gastrointestinal epithelia of the esophagus, stomach, and duodenum resolved at single-cell resolution. Cell reports 2021 (PMID 33691112)
